Phietavirus pv187: curated Gene Ontology annotations
Source: UniProt-GOA
Evidence codes: IDA direct assay

host cell plasma membrane (cellular component, GO:0020002)
- hol187 (Holin protein Hol187): part of, IDA PMID:10419939

hydrolase activity (molecular function, GO:0016787)
- ply187 (Peptidase C51 domain-containing protein): enables, IDA PMID:10419939
